Transcription factor: ERG (ETS transcription factor ERG) (part 6 of 11)
Species: Homo sapiens
Database: UniBind robust binding sites
Method: ChIP-seq peaks with a well-placed motif match, within 1000 bases of a transcription start site; from most of the collection's experiments

Genes with a site, most supported first, continued:
PRKX, PRPS2, PIGA, CTPS2, SCML2, CYTH1P1, AL121578.3, CHST7, ENSG00000288759, CFP, FTSJ1, GRIPAP1, HSD17B10, MIR223HG, FTX, PBDC1, ATRX, TSPAN6, TRMT2B, ZMAT1, PLS3, DOCK11, UPF3B, STAG2, ZNF280C,
CD99L2, NSDHL, CETN2, ZNF185, TMEM187, GAB3, TMLHE, PLEKHN1, SCNN1D, VWA1, LINC01770, ENSG00000238164, TNFRSF14, NPHP4, ICMT-DT, ICMT, PHF13, THAP3, PIK3CD, KIF1B, PEX14, EXOSC10, RNU5E-1, AL021155.5, AC254633.1,
LOC124903852, IFFO2, UBXN10, AL031005.2, ENSG00000236216, ALPL, ZBTB40, STMN1, MIR3917, TRIM63, UBXN11, TRNP1, AHDC1, TMEM200B, AL513327.3, PSMB2, MRPS15, MIR6732, AIRIM, LINC01343, LOC130932201, SLFNL1-AS1, ENSG00000204060, HIVEP3, C1orf210,
UROD, HPDL, TESK2, ENSG00000288208, ENSG00000291138, MKNK1, MOB3C, ELAVL4, RAB3B, AL445193.2, RAVER2, ENSG00000290094, WLS, LRRC7, MIR7156, AK5, PTGFR, DNASE2B, ODF2L, AC099063.1, HFM1, ENSG00000226773, GCLM, TLCD4-RWDD3, AC099670.3,
GPSM2, ELAPOR1, AMIGO1, GNAT2, EPS8L3, CD53, RNU6-792P, KCND3, ENSG00000224167, ENSG00000233730, RNA5SP55, TENT5C-DT, TBX15, LOC105378933, AL139420.2, REG4, ENSG00000281741, RNVU1-28, LINC01145, NBPF20, LOC124904613, ENSG00000287978, ACP6, RNVU1-7, ENSG00000286185,
NOTCH2NLC, H2BC21, ECM1, AL589765.4, TDRKH, TDRKH-AS1, FLG-AS1, LCEP4, ENSG00000238279, S100A6, S100A4, SNAPIN, KCNN3, GBA1LP, PMF1, PMF1-BGLAP, AL365181.3, AL590666.3, CRABP2, ETV3L, DUSP23, SNHG28, LOC124904434, SLAMF1, CD48,
KLHDC9, NOS1AP, MGST3, MPZL1, Z99943.1, ENSG00000250762, KIAA1614-AS1, COLGALT2, TSEN15, GS1-204I12.4, BRINP3, BRINP3-DT, RGS18, LOC107985241, C1orf53, ENSG00000233410, CSRP1-AS1, ENSG00000214796, ACTG1P25, CYB5R1, ENSG00000231547, PPFIA4, CHI3L1, BTG2, BTG2-DT,
LAX1, ETNK2, REN, PIK3C2B, ENSG00000285417, LOC124900428, FCMR, CR1, ENSG00000203706, DTL, INTS7, BATF3, ANGEL2, PROX1, PROX1-AS1, LYPLAL1, AL929091.1, STUM, ENSG00000288674, PGBD5, LOC124904544, ENSG00000229228, KCNK1, LOC124904553, TARBP1,
LINC02961, SMYD3, ENSG00000230813, ZMYND11, ADARB2-AS1, ENSG00000289882, MANCR, AKR1E2, AL355303.1, ENSG00000291045, TUBAL3, MIR3155A, MIR3155B, ENSG00000278982, PROSER2-AS1, BEND7, ENSG00000227175, LINC02643, AL158211.2, AL158211.4, ENSG00000279029, ANKRD26, AL590068.1, GJD4-AS1, ENSG00000227313,
RET, MARCHF8, TMEM273, ZWINT, LOC124902546, IPMK, MACROH2A2, TYSND1, LOC105378353, ENSG00000230526, CHST3, PLAC9, RNU1-19P, ENSG00000271880, ENSG00000272734, AL136982.7, AL138767.1, PAPSS2, ANKRD22, ACTA2, LOC124902477, HTR7, ENSG00000252993, CYP26A1, FFAR4,
TBC1D12, HELLS, RNU6-1231P, ACSL5, SLC18A2, SLC18A2-AS1, FGFR2, PLEKHA1, HMX3, LHPP, INSYN2A, LINC01163, EBF3, TCERG1L, PWWP2B, ENSG00000226900, AL592071.1, FUOM, PGGHG, PKP3, LRRC56, LMNTD2, IRF7, CD151, TSPAN32,
C11orf21, LOC105376520, KCNQ1, PHLDA2, TRPC2, TRIM68, MMP26, ZNF215, CYB5R2, RNF141, LINC02752, ENSG00000289976, LINC02683, ABCC8, ENSG00000287898, MRGPRX3, MRGPRX2, NAV2-AS3, LGR4, LGR4-AS1, BDNF, LDLRAD3, API5, CHST1, SLC43A3,
AP002893.1, GLYATL1, TMEM109, TMEM109-DT, SLC15A3, VWCE, BEST1, SLC3A2, ENSG00000270269, RNU6-1306P, KCNK4, KCNK4-CATSPERZ, ENSG00000289058, LOC105369344, FAUP4, AP5B1, ENSG00000254610, ENSG00000290995, TESMIN, ENSG00000250508, TPCN2, ENSG00000255606, AP000879.2, IL18BP, RELT,
KCNE3, LINC02728, FAM181B, LOC124902727, TMEM135, LOC101929104, C11orf97, PIWIL4-AS1, AASDHPPT, DLAT, SMIM35, JAML, CD3E, C1QTNF5, GRIK4, ENSG00000271022, MIR100HG, CRTAM, NRGN, AP003501.1, ROBO4, ENSG00000289936, ST14, B3GAT1-DT, WNK1,
ENSG00000272921, PLEKHG6, SLC2A3, RPS20P28, ZNF705A, KLRG1, LINC02367, ENSG00000214826, LOC374443, CLEC12A, KLRK1-AS1, KLRC4, ENSG00000255819, MAGOHB, LINC01252, APOLD1, RPL37AP9, GPRC5D-AS1, HTR7P1, PIK3C2G, ST8SIA1, SOX5, IRAG2, MED21, TSPAN11,
LINC02963, ADCY6, ADCY6-DT, TROAP, KCNH3, AC020612.4, PRPF40B, FMNL3, AC025154.1, AQP6, TMT1A, ENSG00000289695, POU6F1, SLC4A8-AS1, HOTAIR, GPR84, GTSF1, NCKAP1L, TESPA1, ERBB3, LRP1-AS, AVPR1A, ENSG00000279444, ENSG00000288591, AC078777.1,
CPM, TSPAN8, GLIPR1L2, ENSG00000258271, SNRPF, SNRPF-DT, AC007656.2, APAF1, ENSG00000258033, ENSG00000289557, SLC41A2, SELPLG, ACACB, ENSG00000289311, GPN3, FAM216A, VHRT, MED13L, AC079384.2, OASL2P, TMEM120B, SETD1B, LRRC43, HCAR1, MPHOSPH9,
RILPL1, LOC105370047, DHX37, AC073578.2, ENSG00000279283, PSPC1, GJA3, GJB6, MIPEPP3, LOC101928764, ZDHHC20, ATP12A, WASF3, ENSG00000261485, UBE2L5, AL138708.1, NBEA, CCNA1, FOXO1, SERP2, PHF11, KPNA3, AL136301.1, AL137060.3, INTS6,
RPS4XP16, CKAP2, CKAP2-DT, PCDH20, KCTD12, LOC105370315, SOX21, SOX21-AS1, ENSG00000285448, LINC00354, ENSG00000233695, EGILA, RNASE6, TRAV9-2, MMP14, PRMT5-DT, ENSG00000280129, HOMEZ, ENSG00000157306, ZFHX2, CIDEB, LOC124903413, CTSG, LINC02282, COCH,
PAX9, TXNDC16, GPR137C, CDKN3, ENSG00000289290, MIR4706, MIR4708, ARG2, SLC8A3, TTC9, LOC124903342, PGF, BATF, AC007686.4, ISM2, TSHR, AL135818.2, AL356017.1, SYNE3-AS1, AL133467.2, AL160313.1, LOC105370670, LINC00239, WDR20, MOK,
KLC1, IGHV2-70, AC090983.1, ARHGAP11B-DT, ARHGAP11B, ENSG00000259720, LINC02352, OTUD7A, ARHGAP11A, ENSG00000262728, ARHGAP11A-SCG5, PAK6-AS1, BAHD1, AC013356.3, OIP5, NUSAP1, CAPN3, ENSG00000259354, SLC30A4, TMOD2, ENSG00000261265, AC018904.2, RNF111, USP3-AS1, PIAS1,
PAQR5, PARP6, HCN4, ENSG00000277718, ENSG00000260103, AC012435.3, ARNT2, ARNT2-DT, MIR9-3HG, IDH2, ENSG00000259685, CRAT37, ENSG00000258754, AC015712.1, GCAWKR, LOC124903567, METRN, HAGHL, GFER, PKD1, MIR3180-5, TEDC2, ENSG00000260874, PDPK1, FLYWCH1,
BICDL2, MMP25, GLIS2, PAM16, DNAJA3, USP7, ENSG00000175604, LOC124903658, AC130456.4, LOC100421173, ENSG00000198106, ENSG00000289029, ENSG00000280607, KCTD13, ENSG00000247735, TAOK2, TBX6, ENSG00000280211, HSD3B7, ENSG00000255439, BCKDK, PYCARD-AS1, PYCARD, ITGAM, SHCBP1,
GPT2, CNEP1R1, TENT4B, BRD7, AC007493.2, RPGRIP1L, ENSG00000260549, ENSG00000291105, NLRC5, SLC38A7, CDH5, BEAN1-AS1, MATCAP1, AC027682.6, RNU6-1262P, ZNF821, PMFBP1, AC009054.2, AC099524.1, ENSG00000289733, ENSG00000197943, RN7SKP190, KIAA0513, ENSG00000289551, LINC02139,
AC092723.5, SLC7A5-AS1, MVD, SNAI3-AS1, PIEZO1, ENSG00000261226, TUBB3, AC092143.2, AC087392.5, LOC101927727, PITPNA, RILP, OR1E2, TRPV3, ENSG00000263312, WSCD1, AC004706.1, MIR4520-1, MIR4520-2, SLC16A11, ACAP1, TMEM95, NLGN2, TMEM256, ENSG00000262481,
SAT2, EFNB3, AC129492.2, TMEM107, ENSG00000266824, PIK3R5-DT, HS3ST3B1, AC093484.2, LINC02090, LLGL1, ULK2, AC015726.2, SPECC1-DT, AC010761.5, LOC101927018, ENSG00000263709, NUFIP2, AC104564.3, AC104564.4, EVI2A, LRRC37B, RHOT1, ENSG00000266718, SLFN12, AC015911.2,
GGNBP2, DHRS11, ENSG00000275613, TADA2A, CSF3, MIR6884, THRA, NR1D1, MSL1, AC019349.1, RNA5SP442, HAP1, ACLY, CNP, ATP6V0A1, PLEKHH3, AC100793.4, WHSC1L2P, DUSP3, CFAP97D1, ATXN7L3-AS1, FZD2, FMNL1, ENSG00000267121, ENSG00000264070,
WNT3, ITGB3, ENSG00000259753, TBX21, AC018521.2, SLC35B1, AC015795.1, ENSG00000204584, AC009720.1, MYCBPAP, AC021491.1, AKAP1-DT, RNU7-134P, ENSG00000286788, RNU1-108P, CHCT1, BCAS3, MIR633, CD79B, ENSG00000285947, MILR1, RGS9, PITPNC1, LINC01482, ENSG00000228639,
LINC01152, LINC00469, OTOP2, FBF1, RNF157, SPHK1, LOC105371899, ENSG00000280122, LOC112268198, ENSG00000279886, SCAT1, ENSG00000289922, TIMP2, CARD14, BAHCC1, FSCN2, AC145207.2, TEX19, ENSG00000279066, AC124283.1, AC144831.1, AP000894.3, AP001025.1, LINC00667, ENSG00000264575,
AP001496.2, PTPRM, RALBP1, LDLRAD4-AS1, MIR4526, ANKRD29, PSMA8, TAF4B, ENSG00000279074, GALNT1, TPGS2, KIAA1328, ARK2C, ENSG00000279629, AC105105.1, AC105094.2, HMSD, ENSG00000289131, TSHZ1, ENSG00000266256, NFATC1, HSBP1L1, RBFA, AC090360.1, C2CD4C,
GZMM, ARID3A, ENSG00000279753, ENSG00000248015, PCSK4, REEP6, ATP8B3, MIR7850, AC092068.1, S1PR4, ENSG00000289471, MFSD12, AC005786.2, GIPC3, TBXA2R, CACTIN-AS1, AC004637.1, EBI3, LRG1, ENSG00000267385, UHRF1, ENSG00000289543, ENSG00000267740, ALKBH7, VAV1,
CERS4, MARCHF2, ENSG00000266950, ANGPTL6, ICAM4, S1PR5, ENSG00000267082, RAB3D, RGL3, ECSIT, ZNF440, AC018761.4, TRIR, AC018761.2, SYCE2, CALR, NACC1, AC011509.3, TECR, MIR639, ENSG00000269516, CYP4F3, ENSG00000267594, CYP4F36P, OR1AB1P,
ENSG00000279198, ENSG00000269243, ENSG00000289330, ANKLE1, ANO8, PGLS, PGLS-DT, FCHO1, AC005759.1, PGPEP1, KLHL26, CRTC1, ENSG00000259242, ZNF430, ZNF738, ANKRD27, RGS9BP, SLC7A10, WTIP, ARHGAP33, HCST, TBCB, COX7A1, ZNF146, ZNF565,
ZNF607, ENSG00000267552, C19orf33, RASGRP4, SARS2, MRPS12, B3GNT8, CEACAM21, RABAC1, SMG9, RELB, ZNF296, ERCC2, HIF3A, AC008635.1, MEIS3, RN7SL322P, FUT2, FTL, ENSG00000268157, FLT3LG, ENSG00000273189, MIR6800, C19orf81, CLEC11A,
ENSG00000268849, ENSG00000290859, SIGLECL1, NKG7, ENSG00000269181, SIGLEC6, ZNF28, ZNF468, ZNF525, NDUFA3, TMC4, RPS9, AC245052.1, A1BG-AS1, AC144450.1, ID2, MIR3681HG, LOC105373436, MYCNOS, RN7SKP168, NCOA1, DNAJC27, DNAJC27-AS1, POMC, KRTCAP3,
LINC01460, ENSG00000227938, ARL14EPP1, PKDCC, KCNG3, MTA3, ENSG00000232202, ZFP36L2, LRPPRC, ENSG00000288707, CHAC2, SPTBN1, LOC100129434, ENSG00000228590, RPL21P33, TMEM17, LINC02245, RN7SL635P, PLEK, ENSG00000203395, ENSG00000289615, DCTN1, LOC102724497, EVA1A, SUCLG1,
ENSG00000289076, SH2D6, MAT2A, PARTICL, ATOH8, CD8B, ENSG00000291013, IGKV4-1, IGKV5-2, GXYLT1P7, KCNIP3, AC012307.1, NCAPH, MGAT4A, NMS, NPAS2, POU3F3, AC018730.1, LINC01159, NCK2, ST6GAL2, FBLN7, ENSG00000278962, PAX8-AS1, SCTR-AS1,
LOC105373604, AC110926.2, RPL21P34, ARHGEF4, LCT-AS1, LRP1B, ARHGAP15, ENSG00000228236, RBM43, FMNL2, CCDC148, MIR4785, XIRP2, DLX2, LOC100289479, PRKRA, PJVK, FAM171B, STAT4, CFLAR-AS1, FASTKD2, MDH1B, KLF7, FZD5, PTH2R,
CPS1, AC068051.1, BARD1, SNHG31, AC098820.3, TUBA4A, TUBA4B, ENSG00000233868, FAM124B, ENSG00000289265, MIR5702, AGFG1, MIR5703, ENSG00000204121, AC068134.2, EFHD1, ENSG00000279218, AGAP1, AC112721.2, ESPNL, ENSG00000286307, RNPEPL1, ANO7, SCRT2, ENSG00000270299,
SIRPB1, ENSG00000260861, CPXM1, LINC01433, JAG1, SPTLC3, OTOR, POLR3F, ENSG00000232675, RNA5SP478, ENSG00000232200, CST7, GINS1, FRG1CP, ENSG00000291100, ACTL10, SLA2, IFT52, Z98752.4, ENSG00000168746, CD40, ENSG00000289895, AL035106.1, PELATON, PHACTR3,
ENSG00000228340, SLCO4A1-AS1, ENSG00000225978, HAR1B, ENSG00000274915, SOX18, BTG3, HUNK, MIS18A, EVA1C, ENSG00000289939, AF015720.1, MX2, RNA5SP492, TFF1, U2AF1, ENSG00000286549, AATBC, LRRC3, LRRC3-DT, ITGB2-AS1, AP001476.2, AP001469.3, BID, ESS2,
GP1BB, ENSG00000215493, P2RX6, ENSG00000284130, MIR301B, IGLV9-49, AC244250.1, BCR, LOC124900476, C22orf15, DERL3, SLC2A11, AP000350.5, ADORA2A, CRYBB1, AL020994.1, ZNRF3, RHBDD3, EWSR1, RPL36P17, ENSG00000289888, ENSG00000249590, RTCB, MPST, TST,
LGALS1, TMEM184B-AS1, RN7SL704P, KDELR3, APOBEC3C, ENSG00000284554, APOBEC3D, ENSG00000272834, TEF, DESI1, XRCC6, SHISA8, NAGA, Z99716.2, SCUBE1-AS1, SAMM50, PARVG, ENSG00000235159, ENSG00000289044, LOC105377205, BX539320.1, SCO2, TYMP, ENSG00000144455, LINC02011,
AC090948.2, ENSG00000289558, ZBTB47, HHATL, ENSG00000252410, RTP3, SNORD13P3, MAP4, NICN1, ENSG00000283189, IP6K1, UBA7, CAMKV, RASSF1-AS1, LOC101928965, RBM15B, TLR9, ABHD6, MAGI1-IT1, SAMMSON, LOC105377155, LINC00870, LINC00506, MIR4795, EPHA3,
ENSG00000175841, LOC124906382, GCSAM, TBILA, CD200R1, DRD3, ZBTB20-AS4, FSTL1, AC072026.2, ENSG00000289641, ENSG00000290035, GATA2, LOC124900558, COL6A5, ENSG00000250129, SLC35G2, RBP1, LOC105374134, PLSCR4, ENSG00000289885, ENSG00000239443, VEPH1, MECOM, LRRC34, LRRIQ4,
TNFSF10, NLGN1, USP13, ENSG00000240063, SNHG33, KLHL24, ABCC5-AS1, CLCN2, ETV5, DNAJB11, TBCCD1, BCL6, LINC02028, LOC102724877, PAK2, MELTF-AS1, MELTF, ENSG00000251535, CPLX1, IDUA, CYTL1, EVC2, PPP2R2C, LINC02481, RNA5SP152,
LOC105369250, FAM86KP, ENSG00000284648, FBXL5, BST1, CD38, PROM1, SEL1L3, TLR1, RNA5SP160, LINC00682, SHISA3, ATP10D, ENSG00000286294, DCUN1D4, LNX1-AS2, KDR, ENSG00000272969, CRACD, NOA1, IGFBP7-AS1, AREG, CCDC158, AC112253.1, KLHL8,
ENSG00000289034, EIF4E, DAPP1, ENSG00000224207, ENSG00000248778, SEC24B, UGT8, TRPC3, TRPC3-AS1, SLC7A11, ENSG00000249741, ENSG00000288998, TTC29, FHIP1A-DT, AC079340.3, TLR2, GRIA2, MIR4276, NEIL3, MIR3945HG, MIR4455, UFSP2, CFAP96, FAM149A, NDUFS6,
AC025187.1, ROPN1L, ENSG00000250600, RPL9P17, MIR4279, TMEM183AP2, RNU6-923P, C1QTNF3, IL7R, EGFLAM-AS1, EGFLAM-AS5, MIER3, GAPT, ENSG00000248288, TILRLS, LINC02230, LINC02122, GCNT4, F2RL1, ENSG00000289924, S100Z, ZBED3, ZBED3-AS1, PDE8B, LINC03195,
CAMK4, MCC, DTWD2, ENSG00000250602, MEGF10, MEGF10-DT, PRRC1, SLC27A6, ENSG00000290020, PITX1-AS1, ENSG00000275646, ENSG00000277524, CDC23, UBE2D2, EIF4EBP3, VTRNA1-2, ENSG00000280047, LINC01844, RBM27, RBM27-POU4F3, PPP2R2B, FAXDC2, AC025437.4, AC025437.5, ZBED8,
FBLL1, SPDL1, INSYN2B, ENSG00000289170, ERGIC1, STC2, ENSG00000253428, HK3, OR1X5P, ENSG00000253698, ENSG00000290043, LTC4S, FLT4, BTNL8, DUSP22, ENSG00000287265, ENSG00000230438, RPP40, FARS2-AS2, AL136361.1, RREB1, ENSG00000217746, CAP2, ENSG00000289981, SOX4,
ENSG00000260455, HFE, H2BC6, H4C4, H2AC7, ENSG00000282988, H4C6, H2BC9, H3C7, BTN1A1, ZNF391, H2BC15, H2AC15, ENSG00000224157, HLA-E, DHX16, HCG27, AL662844.4, MICB, LY6G5C, NEU1, ZBTB12, FKBPL, GPSM3, TAP2,
ENSG00000250264, TCP11, CLPSL2, SRPK1, ETV7, ENSG00000224666, KCTD20, PXT1, CDKN1A, RAB44, PI16, RNF8, ENSG00000204110, ENSG00000279942, KCNK17, LOC105375050, TREML2, BICRAL, DLK2, ENSG00000271857, ENSG00000216775, SACK1B, ENSG00000230910, KCNQ5, MEI4,
SH3BGRL2, ME1, CEP162, CASP8AP2, GRIK2, LOC105377918, RTN4IP1, QRSL1, SCML4, RNY3P11, ENSG00000226440, ENSG00000281613, LINC02541, CALHM6, RNF217, RNF217-AS1, TPD52L1, MTCL3, ENSG00000255330, ENPP1, ENSG00000280155, VNN2, LINC03002, ENSG00000236703, ENSG00000286646,
ENSG00000234147, ENSG00000232618, GRM1, AL138916.2, PPP1R14C, CNKSR3, LOC101928868, ENSG00000288520, ENSG00000220347, MAP3K4, MAP3K4-AS1, C6orf118, ENSG00000112541, LINC01558, AL596442.2, ENSG00000227508, AC147651.3, PDGFA-DT, LINC02983, DGKB, TWIST1, AC003986.3, STEAP1B-AS1, GSDME, SNX10-AS1,
KIAA0087, SKAP2, ENSG00000214869, HOXA3, HOXA13, ENSG00000278708, ENSG00000227014, NOD1, ENSG00000281039, AOAH, ENSG00000226212, TRGV4, AMPH, H2AZ2, IGFBP3, EGFR, ZNF713, ENSG00000249773, VKORC1L1, ENSG00000177418, ENSG00000230295, TYW1, CCL24, FGL2, CACNA2D1,
PCLO, STEAP2, STEAP2-AS1, AC002456.1, CDK6, SAMD9, PON2, TRRAP, ENSG00000289886, ENSG00000184414, CLDN15, POLR2J, NAMPT, NAMPT-AS1, CTB-30L5.1, PRKAR2B, ENSG00000250474, TFEC, AASS, ENSG00000234418, FEZF1-AS1, NDUFA5, GPR37, ARF5, PODXL,
RN7SKP223, KLRG2, ENSG00000239293, FAM131B, TAS2R62P, NOBOX, CNTNAP2, AC004877.1, GIMAP8, FASTK, ABCF2, ABCF2-H2BK1, ACTR3B, ENSG00000289146, EN2-DT, MNX1, ENSG00000243479, AF287957.1, TRMT9B, NAT1, DOK2, XPO7, ENSG00000253125, NEFL, GPAT4,
ENSG00000253133, AC090739.1, POMK, ENSG00000254348, AC013701.2, ENSG00000254314, ENSG00000274310, BPNT2, LINC01602, TCF24, ENSG00000253383, CRISPLD1, ZFHX4, HEY1, ENSG00000261437, SPAG1, FZD6, LOC105369147, SAMD12, MTSS1, CASC11, LOC124902027, ENSG00000289316, ENSG00000254197, PTP4A3,
EEF1D, PARP10, SPATC1, AC084125.3, AL158832.1, VLDLR, VLDLR-AS1, AL137071.1, CD274, PDCD1LG2, PTPRD-DT, RNU6-559P, BNC2, AL591222.1, C9orf72, AQP3, PAX5, LINC01504, AL451127.2, ENSG00000224825, RMI1, GAS1RR, ENSG00000285907, LINC03062, MIR4290,
AL158071.4, FGD3, AL583839.1, MIRLET7F1, MIRLET7A1, AL589843.1, MSANTD3, TMEFF1, PALM2AKAP2, C9orf152, LPAR1, ZNF483, ENSG00000259953, HDHD3, TEX48, NDUFA8, MORN5, OLFML2A, WDR38, RALGPS1, MIR3154, PKN3, EXOSC2, LOC128092248, AIF1L,
PRRT1B, MED27, BARHL1, KCNT1, SNHG7, RABL6, ENSG00000169084, ZBED1, TBL1X, SHROOM2, REPS2, CNKSR2, LOC124905258, ENSG00000249467, DYNLT3, MID1IP1, ENSG00000238123, ENSG00000288856, RN7SL144P, SLC9A7, ARAF, ENSG00000289890, HDAC6, CCDC120, IQSEC2,
TSR2, UBQLN2, ZC3H12B, MSN, AL034397.2, NALF2, IL2RG, ENSG00000285171, MED12, CXCR3, RN7SL648P, TIMM8A, GLA, HNRNPH2, PRPS1, TSC22D3, NCBP2L, MID2, PGRMC1, LAMP2, MEMO1P4, SASH3, RTL8B, FHL1, ENSG00000291054,
LDOC1, SPANXA2-OT1, ENSG00000260081, RAB39B, PRKY, ENSG00000289826, MIR200B, TMEM240, ENSG00000290854, ENSG00000289610, AJAP1, ESPN, PER3, LOC124900441, AL357140.4, DISP3, AGTRAP, PLOD1, LINC02766, FBXO42, ENSG00000285853, ARHGEF10L, ACTL8, OTUD3, CDA,
NBPF3, ASAP3, ID3, CNR2, RUNX3, ENSG00000261349, ENSG00000223624, PDIK1L, PPP1R8, ENSG00000286433, ENSG00000289576, SNRNP40, ZCCHC17, FABP3, MTMR9LP, RNF19B, CSMD2, AL122010.1, AGO1, CSF3R, RRAGC, RRAGC-DT, CITED4, C1orf50, ENSG00000283580,
TMEM125, MPL, ATP6V0B, B4GALT2, FAAH, AL135960.1, LINC01562, EPS15, OSBPL9, COA7, LRP8, ENSG00000225675, MRPL37, CYB5R5, TACSTD2, CYP2J2, ROR1, RPL19P3, ROR1-AS1, GNG12, DEPDC1, DEPDC1-AS1, AL353771.1, ACADM, ENSG00000230863,
DNAJB4, GIPC2, IFI44, ADGRL2, LINC01140, GBP4, AC099063.4, EPHX4, LOC124905716, RPL21P26, F3, ENSG00000288736, AL589990.1, LOC101928334, ENSG00000225938, WDR47, ATXN7L2, AL355310.1, AL450468.1, AHCYL1, CIMAP3, MIR4256, ENSG00000274468, NOTCH2, ENSG00000233586,
AC246785.3, AC243547.2, FMO5, BCL9, GPHRB, ENSG00000235988, ENSG00000206828, LINC00869, LOC124904411, H2AC20, CTSS, CTSK, PIP5K1A, AL450992.1, LCE3D, NPR1, AL513523.3, AL358472.3, RAB13, ENSG00000285641, AL162591.2, ENTREP3, RAB25, AL139130.1, FCRL6,
SLAMF8, LY9, CD244, FCER1G, FCGR2A, OLFML2B, UQCRBP2, RGS4, FAM78B, ILDR2, STYXL2, CREG1, ENSG00000213060, SUCO, RALGPS2, SOAT1, ENSG00000227141, LHX4, IER5, RGS16, HMCN1, ENSG00000229747, ENSG00000291234, ENSG00000234761, ENSG00000290909,
TMEM183A, SOX13, LINC00628, LRRN2, IL10, CD55, SERTAD4, RD3, AC105275.1, ENSG00000288738, LYPLAL1-DT, HLX, ENSG00000289142, TLR5, CAPN2, RNU6-1008P, CNIH3, CNIH3-AS2, EPHX1, AL117348.1, LOC105373289, IBA57-DT, OBSCN-AS1, H2AC25, H2BC26,
ENSG00000290037, AGT, MIR1182, ENSG00000227934, MAP10, MAP3K21, ENSG00000289305, LINC01348, GNG4, LYST, GPR137B, FH, MAP1LC3C, AKT3, ZBTB18, ENSG00000289055, CATSPERE, ENSG00000272195, RPL35AP6, TUBB8, DIP2C-AS2, AL355597.1, PITRM1, KLF6, ENSG00000288755,
ENSG00000242147, CELF2, ENSG00000289920, ENSG00000229751, OLAH, C1QL3, AL353576.1, STAM, STAM-DT, MRC1, MALRD1-AS1, LOC124902392, GPR158, APBB1IP, LRRC37A6P, ENSG00000290843, ODAD2, AL390866.1, JCAD, LOC105376479, ENSG00000286694, ENSG00000288987, ENSG00000287528, PCAT5, AL450326.3,
ENSG00000277757, ARHGAP22, WDFY4, AL138760.1, LOC105378305, ENSG00000227121, ANK3, ZNF365, LOC283045, ENSG00000228065, DNA2, KIFBP, LRRC20, ADAMTS14, C10orf105, PSAP, DDIT4-AS1, SYNPO2L, VCL, KAT6B, AC010997.3, LRMDA, AC010997.2, DYDC2, DYDC1,
ADIRF, ENSG00000285257, RPP30, ENTPD1, ANKRD2, MORN4, SFRP5, KCNIP2, ENSG00000272933, CNNM2, LOC107984265, NEURL1, ENSG00000289972, MIR609, AL360182.2, SMC3, TCF7L2, ATRNL1, AL513324.1, PRDX3, ENSG00000234569, EEF1AKMT2, ENSG00000258539, AL731577.2, ENSG00000289280,
C10orf90, PPP2R2D, HRAS, MIR210, MIR210HG, EPS8L2, POLR2L, ENSG00000287935, ENSG00000230980, TNNI2, LSP1, ENSG00000229671, ENSG00000270435, AC087280.2, SWAP70, ENSG00000290083, PDE3B, NCR3LG1, AC124798.2, SAA3P, MRGPRX6P, DEPDC7, CD59, ENSG00000289526, CD44,
CD44-DT, TSPAN18, AC116021.1, MDK, SPI1, AC090559.2, CTNND1, ENSG00000290827, AP001652.1, FAM111B, ENSG00000289635, MS4A4A, CD6, CD5, LRRC10B, MIR4488, VEGFB, AP001453.1, TM7SF2, AP003068.1, ENSG00000290057, SNX32, CTSW, MRPL11, PELI3,
CTSF, RBM4, TBC1D10C, PTPRCAP, ACY3, LRP5, PPP6R3, GAL, ENSG00000259854, PPFIA1, ENSG00000289074, KRTAP5-10, AP000867.5, MIR139, LOC100421622, AP001189.5, AQP11, LOC124902723, GAB2, AP003718.1, SLC36A4, ENSG00000255666, ENSG00000270578, ENSG00000270689, DYNC2H1,
MSANTD4, C11orf87, AP003973.2, LOC100132078, PPP2R1B, IL18, ENSG00000288070, RNU6-1107P, HTR3B, MPZL2, ENSG00000280032, TMEM25, TTC36-AS1, SLC37A4, USP2-AS1, TRPC6P5, AP001977.1, LOC124900305, OR6M2P, ENSG00000290781, ST3GAL4, SENCR, KCNJ5-AS1, AP002856.3, LINC02731,
GLB1L3, GLB1L2, AC005342.2, LOC124902860, AKAP3, NDUFA9, ENSG00000255639, IFFO1, CLEC4A, AC009533.3, AC009533.4, CLEC2B, KLRC2, ENSG00000255641, RPL23AP66, CDKN1B, HEBP1, AC023790.2, EMP1, PDE3A, BCAT1, ENSG00000255921, BHLHE41, SSPN, C12orf71,
PPFIBP1, FLJ13224, KIF21A, AC009248.2, AC004241.4, AC117498.1, ENSG00000291295, BIN2, AC025259.1, ENSG00000241146, TARBP2, ENSG00000251151, LINC02381, TMT1B, CDK2, PMEL, AC025162.1, MIR616, AVIL, TAFA2, RNA5SP362, ENSG00000236333, MIR618, LIN7A, TMTC3,
CEP290, AC024909.1, MIR7844, NR2C1, PGAM1P5, UTP20, ASCL1, CHST11, MTERF2, SSH1, TCTN1, ENSG00000257767, NAA25, OAS2, DRC10, PLBD2, AC009731.1, TBX3, LINC00173, RNF10, LOC128071547, UNC119B, AC069209.1, AC069209.2, CAMKK2,
BCL7A, ENSG00000289831, ENSG00000178882, ENSG00000280097, AC135388.1, FZD10, FZD10-AS1, STX2, AC148477.4, ENSG00000236953, LOC105370295, ENSG00000122043, KATNAL1, ENSG00000237637, LINC02343, DCLK1, WBP4, KBTBD7, ENSG00000237263, LRRC63, LRCH1, ARL11, ENSG00000275559, ENSG00000276089, GUCY1B2,
KLF12, POU4F1, CLDN10, ENSG00000260992, MIR623, HMGB3P4, ZIC2, LINC00554, TUBGCP3, ENSG00000235280, ENSG00000289354, AL356740.3, GRTP1, TFDP1, PIP4P1, ANG, RNASE3, ENSG00000136315, RNASE2, AL161668.4, LOC100129923, ENSG00000256379, TRAV22, TRDD3, SLC7A7,
PRMT5, CDH24, LOC105370705, CEBPE, PABPN1, ENSG00000273618, ADCY4, RIPK3, NYNRIN, FOXG1, ENSG00000258474, RNU6-7, SPTSSA, NFKBIA, INSM2, BRMS1L, AL162311.3, NKX2-1, ENSG00000257520, LGALS3, DACT1, RTN1, SIX1, SIX4, PRKCH-AS1,
GPX2, MAX, RDH11, RAD51B, ACTN1-DT, AL391262.1, ENSG00000259033, AC004828.1, ENSG00000133961, RIOX1, ACOT1, ENTPD5, BBOF1, LTBP2, ENSG00000289918, ENSG00000289347, ZDHHC22, AC007375.3, ENSG00000258668, AL049775.2, AL049775.3, GPR65, FOXN3-AS1, KCNK13, RPS6KA5,
DGLUCY, FBLN5, AL133240.1, CHGA, ITPK1, AL049839.3, AK7, AL158800.1, EVL, YY1, AMN, CDC42BPB, ENSG00000288610, CKB, MIR203A, MIR203B, TMEM179, ZBTB42, CDCA4, GPR132, BTBD6, RPS20P33, CRIP2, ENSG00000259337, HERC2P2,
AC127522.1, ENTREP2, TJP1, SLC12A6, ENSG00000259580, GPR176, ENSG00000279537, PLCB2, CHAC1, TYRO3, LOC105370791, MAPKBP1, CDAN1, B2M, PATL2, MYEF2, CEP152, ENSG00000259700, ATP8B4, SLC27A2, AC023906.3, AC018926.2, TCF12, ALDH1A2, CCNB2,
MYO1E, ANXA2, ENSG00000289547, ENSG00000259370, PCLAF, ENSG00000259316, AC100830.3, RBPMS2, AC069368.2, ENSG00000259924, CORO2B, AC027088.2, LOC124900366, MIR4513, RPP25, PSTPIP1, ENSG00000259474, STARD5, LOC105370921, ENSG00000284709, CPEB1, CPEB1-AS1, ADAMTSL3, ENSG00000286505, MIR7-2,
POLGARF, MESP2, ENSG00000259273, ZNF710-AS1, LOC105370969, RGMA, ENSG00000258476, ENSG00000289464, LINC02351, SYNM, ENSG00000259475, ENSG00000259430, AC019254.2, NHLRC4, SOX8, CEROX1, SSTR5, TPSP2, BAIAP3, AL031705.1, AL133297.1, LOC105371046, PRSS21, PKMYT1, AC004233.3,
HCFC1R1, THOC6, AC025283.2, DNASE1, CREBBP, SRL, GLIS2-AS1, UBN1, GLYR1, AC026458.2, AC007220.1, ENSG00000241641, MRTFB, MIR193BHG, PDXDC1, TMC7, VPS35L, LOC107984888, SMG1P3, ENSG00000291073, SCNN1G, PLK1, PRKCB, SGF29, AC020765.2,
ENSG00000291188, ENSG00000238045, SEZ6L2, ASPHD1, DOC2A, SEPTIN1, ENSG00000288983, PRSS36, ENSG00000289930, ENSG00000259874, LOC100421259, SNX20, LINC02128, AKTIP, MT3, ENSG00000279803, CCL22, ADGRG3, DRC7, CNOT1, CMTM2, PHAF1, FHOD1, ENSG00000289991, ZFP90,
CDH1, HAS3, PDPR, PHLPP2, AC009097.4, HCCAT5, AC116667.2, ZNRF1, AC009139.1, CDYL2, ARLNC1, HSDL1, DNAAF1, WFDC1, AC018695.6, IRF8, AC092120.1, DPEP1, URAHP, RPH3AL, ENSG00000262294, NXN, AC130343.2, PRPF8, MNT,
CAMKK1, CXCL16, INCA1, RABEP1, ENSG00000215067, RNASEK, CLEC10A, ASGR2, DVL2, YBX2, TNK1, SENP3, FXR2, DNAH2, RNF227, BORCS6, NDEL1, MYH10, AC015908.2, ENSG00000289964, AC005277.2, MIEF2, MFAP4, AC115989.1, KCNJ12,
LYRM9, ENSG00000266202, NLK, UNC119, AC010761.6, ABHD15, CPD, AC011840.2, RHBDL3, ENSG00000264458, AC004147.1, LOC105371735, ENSG00000265356, NLE1, AC022706.1, AC243829.1, AC243773.2, SRCIN1, IGFBP4, NT5C3B, CNTNAP1, CCR10, EZH1, MPP2, PYY,
NAGS, LSM12, AC003102.1, SLC25A39, LOC124904009, HEXIM2, ENSG00000224505, HEXIM2-AS2, MAP3K14, ENSG00000262539, ENSG00000291209, AC018521.7, ENSG00000289599, HOXB9, RNU6-826P, ZNF652, ZNF652-AS1, AC002401.4, HLF, MSI2, MIR142HG, SEPTIN4-AS1, SEPTIN4, PPM1E, TUBD1,
RPS6KB1, ENSG00000213228, TBX2, ENSG00000267280, MRC2, LOC107985020, ENSG00000125695, AC006947.1, BPTF, AC005332.5, AC005332.4, ENSG00000290793, AC005332.1, DNAI2, CD300C, CD300LD, CD300LF, HID1, CDR2L, SLC16A5, SRP68, RNF157-AS1, FOXJ1, AC111170.1, AC100791.2,
LINC01978, LINC01979, BAIAP2-DT, AC027601.3, ENSG00000260005, AC027601.4, AC110285.5, MIR4740, NPB, PYCR1, AC087222.1, ENSG00000288807, AP001178.3, ENSG00000289061, IGLJCOR18, ENSG00000177337, LOC124904242, VAPA, ENSG00000280302, ENSG00000289550, TUBB6, PRELID3A, CABYR, ENSG00000265888, NOL4,
AC090229.1, LINC01902, SETBP1-DT, DYM-AS1, ENSG00000267717, CCDC68, LINC01929, AC090340.1, LOC105372143, ENSG00000224367, LMAN1, DSEL, DSEL-AS1, CYB5A, AC090338.1, ZNF516, ZNF516-DT, AC123786.3, PARD6G-AS1, MIER2, CDC34, FSTL3, PRSS57, ENSG00000267530, LOC101928450,
CBARP, GAMT, MEX3D, AC005256.1, AC006538.1, THOP1, ZNF57, CELF5, SMIM44, DOHH, PIP5K1C, ENSG00000289254, ZBTB7A, TMIGD2, PLIN4, MYDGF, LOC105372253, FUT6, CD70, TNFSF14, RETN, PRR36, AC022146.2, MYO1F, ZNF559
